Brd3
Mus musculus, miEAA, TransmiR Transcription factors precursor

microRNAs (6):
mmu-mir-6236, mmu-mir-6907, mmu-mir-5620, mmu-mir-702, mmu-mir-6900, mmu-mir-7024
